Eruptive vellus hair cyst
Homo sapiens, Human Phenotype Ontology gene annotations

A cutaneous cyst that is small (one or two millimeters in diameter) and painless, presenting as a follicular papule that usually is skin colored but may have a reddish or brownish tinge.

Identifier: HP:0025248
Parent terms: is a Cutaneous cyst

Genes with this phenotype in their diseases (4):
- KRT6B (keratin 6B): Pachyonychia congenita (ORPHA:2309, occasional)
- KRT6A (keratin 6A): Pachyonychia congenita (ORPHA:2309, occasional)
- KRT17 (keratin 17): Pachyonychia congenita (ORPHA:2309, occasional)
- KRT16 (keratin 16): Pachyonychia congenita (ORPHA:2309, occasional)
